GO term: minor groove of adenine-thymine-rich DNA binding
Species: Gallus gallus
Database: Gene Ontology annotations
Description: Binding to a DNA structure formed by the minor groove of adenine-thymine-rich DNA regions. Examples of proteins having this function are AT-rich interaction domain (ARID)-containing proteins.
Identifier: GO:0003680
Synonyms: AT binding; AT DNA binding; AT-rich DNA binding
Parent terms: is a DNA secondary structure binding
Aspect: molecular function
Evidence codes: IBA biological aspect of ancestor; IEA electronic annotation

Genes annotated directly (5):
- MEF2C (myocyte enhancer factor 2C): enables, IEA
- HMGA1 (high mobility group AT-hook 1): enables, IBA
- HAND2 (heart and neural crest derivatives expressed 2): enables, IEA
- HMGA2 (high mobility group AT-hook 2): enables, IBA
- H1-0 (H1.0 H5 linker histone): enables, IEA
